Organism: Canis lupus familiaris
Source: Gene Ontology annotations
Aspect: molecular function
Evidence codes: IEA electronic annotation; ISS sequence or structural similarity

Genes annotated directly (1):
- POFUT3 (protein O-fucosyltransferase 3): enables, IEA; ISS

Genes annotated directly: enables, IEA (8):
- FUT4
- POFUT2 (protein O-fucosyltransferase 2)
- FUT7
- FUT2B
- FUT9
- FUT2
- FUT5
- POFUT4 (protein O-fucosyltransferase 4)

Further genes annotated to more specific terms (2):
- FUT8
- POFUT1 (protein O-fucosyltransferase 1)

GO term: fucosyltransferase activity
Catalysis of the transfer of a fucosyl group to an acceptor molecule, typically another carbohydrate or a lipid.
Identifier: GO:0008417
Parent terms: is a hexosyltransferase activity
Child terms with annotated genes: 3-galactosyl-N-acetylglucosaminide 4-alpha-L-fucosyltransferase activity (1); alpha-(1,2)-fucosyltransferase activity (2); alpha-(1->3)-fucosyltransferase activity (6); alpha-(1->6)-fucosyltransferase activity (1); peptide-O-fucosyltransferase activity (4)
